Disease: Nance-Horan syndrome
Species: Homo sapiens
Database: Alliance of Genome Resources disease annotations
Description: A syndrome that has material basis in mutation in the NHS gene on chromosome Xp22 and is characterized by congenital cataract leading to profound vision loss, characteristic dysmorphic features and dental anomalies.
Identifier: DOID:0060599
Synonyms: cataract-dental syndrome; Mesiodens-Cataract syndrome; NHS; X-linked cataract, with Hutchinsonian teeth
Parent terms: is a X-linked dominant disease; is a syndrome; is a cataract; is a Tooth Abnormalities
Evidence codes: IAGP association of genotype and phenotype; IEA electronic annotation

Associated genes (1):
- NHS (NHS actin remodeling regulator): implicated via orthology, IEA based on Nhs (Mmu) | implicated, IAGP PMID:16736028; IAGP
